Organism: Homo sapiens
Source: DisGeNET, all sources
Class: Disease or Syndrome

Score below 0.1, mostly text-mined (25):
- NDUFAB1 (NADH:ubiquinone oxidoreductase subunit AB1)
- CPAT1 (cerebral palsy, ataxic 1)
- FAS (Fas cell surface death receptor)
- CEL (carboxyl ester lipase)
- CFTR (CF transmembrane conductance regulator)
- CP (ceruloplasmin)
- CTNNB1 (catenin beta 1)
- CYP2E1 (cytochrome P450 family 2 subfamily E member 1)
- EPHB2 (EPH receptor B2)
- FGF2 (fibroblast growth factor 2)
- FXN (frataxin)
- CXCL1 (C-X-C motif chemokine ligand 1)
- IL4 (interleukin 4)
- IL6 (interleukin 6)
- IL10 (interleukin 10)
- IL13 (interleukin 13)
- ITPR1 (inositol 1,4,5-trisphosphate receptor type 1)
- MAPK1 (mitogen-activated protein kinase 1)
- SPINK1 (serine peptidase inhibitor Kazal type 1)
- MBD2 (methyl-CpG binding domain protein 2)
- NFS1 (NFS1 cysteine desulfurase)
- ISCU (iron-sulfur cluster assembly enzyme)
- CD274 (CD274 molecule)
- LYRM4 (LYR motif containing 4)
- CPP (ceruloplasmin pseudogene)

Disease: Ataxic cerebral palsy
UMLS: C0394005
